Set: quinone biosynthetic process (GO:1901663)
Species: Saccharomyces cerevisiae
Database: YeastEnrichr library GO Biological Process 2018
Set type: genes annotated to a Gene Ontology biological process

Genes (12):
- ARH1 (NADPH-adrenodoxin reductase)
- CAT5 (putative monooxygenase CAT5)
- COQ1 (trans-hexaprenyltranstransferase)
- COQ10 (ubiquinone-binding protein COQ10)
- COQ2 (4-hydroxybenzoate octaprenyltransferase)
- COQ3 (hexaprenyldihydroxybenzoate methyltransferase)
- COQ4 (ubiquinone biosynthesis protein COQ4)
- COQ5 (2-hexaprenyl-6-methoxy-1,4-benzoquinone methyltransferase)
- COQ6 (putative N,N-dimethylaniline monooxygenase COQ6)
- COQ8 (protein kinase COQ8)
- COQ9 (ubiquinone biosynthesis protein COQ9)
- YAH1 (adrenodoxin)
